Organism: Candida albicans SC5314
Source: Gene Ontology annotations
Aspect: biological process
Evidence codes: IBA biological aspect of ancestor

Genes annotated directly (1):
- MEF2 (Mef2p): involved in, IBA

Further genes annotated to more specific terms (7):
- ASC1 (40S ribosomal protein RACK1)
- CAALFM_C207610CA (uncharacterized protein)
- CAALFM_C601350WA (E3 ubiquitin-protein ligase)
- CAALFM_C704260WA
- CAALFM_CR01820WA (uncharacterized protein)
- CAALFM_CR03330WA (uncharacterized protein)
- DOM34

GO term: ribosome disassembly
The disaggregation of a ribosome into its constituent components; includes the dissociation of ribosomal subunits.
Identifier: GO:0032790
Parent terms: is a organelle disassembly
Child terms with annotated genes: rescue of stalled cytosolic ribosome (7)
